Organism: Escherichia coli K-12
Source: Gene Ontology annotations
Aspect: cellular component
Evidence codes: IBA biological aspect of ancestor; IDA direct assay; IEA electronic annotation; NAS non-traceable author statement

Genes annotated directly (14):
- holD (DNA polymerase III subunit psi): part of, NAS PMID:31395754
- dnaE (DNA polymerase III subunit alpha): part of, NAS PMID:31395754
- priB (primosomal replication protein N): part of, IEA
- holE (DNA polymerase III subunit theta): part of, NAS PMID:31395754
- holC (DNA polymerase III subunit chi): part of, NAS PMID:31395754
- recQ (ATP-dependent DNA helicase RecQ): part of, IDA PMID:16385024; IBA
- holB (DNA polymerase III subunit delta'): part of, NAS PMID:31395754
- holA (DNA polymerase III subunit delta): part of, NAS PMID:31395754
- dnaN (beta sliding clamp): part of, NAS PMID:31395754
- dnaB (replicative DNA helicase): part of, NAS PMID:31395754
- rarA (replication-associated recombination protein A): part of, IDA PMID:12864855
- dnaQ (DNA polymerase III subunit epsilon): part of, NAS PMID:31395754
- dnaG (DNA primase): part of, NAS PMID:31395754
- ssb (ssDNA-binding protein): part of, NAS PMID:31395754

Further genes annotated to more specific terms (12):
- hupB (DNA-binding protein HU-beta)
- priC (primosomal replication protein N'')
- dnaC (DNA replication protein DnaC)
- hupA (DNA-binding protein HU-alpha)
- hda (inibitor of reinitiation of DNA replication)
- diaA (DnaA initiator-associating protein DiaA)
- rep (ATP-dependent DNA helicase Rep)
- rplB (50S ribosomal subunit protein L2)
- dnaT (primosomal protein DnaT)
- dnaA (chromosomal replication initiator protein DnaA)
- priA (primosomal protein N')
- dps (DNA protection during starvation protein)

GO term: replisome
A multi-component enzymatic machine at the replication fork which mediates DNA replication. Includes DNA primase, one or more DNA polymerases, DNA helicases, and other proteins.
Identifier: GO:0030894
Parent terms: is a protein-DNA complex; part of replication fork
Child terms with annotated genes: cytoplasmic replisome (1); primosome complex (12); replication inhibiting complex (5)
